Organism: Homo sapiens
Source: miEAA, GO Annotations indirect mature

microRNAs (76):
- hsa-let-7c-5p
- hsa-let-7e-5p
- hsa-miR-1-3p
- hsa-miR-1199-5p
- hsa-miR-125a-5p
- hsa-miR-1301-3p
- hsa-miR-135a-5p
- hsa-miR-138-5p
- hsa-miR-145-5p
- hsa-miR-146a-3p
- hsa-miR-149-5p
- hsa-miR-1827
- hsa-miR-186-5p
- hsa-miR-193a-3p
- hsa-miR-19a-5p
- hsa-miR-19b-1-5p
- hsa-miR-19b-2-5p
- hsa-miR-203b-3p
- hsa-miR-2052
- hsa-miR-208a-3p
- hsa-miR-208b-3p
- hsa-miR-21-5p
- hsa-miR-218-5p
- hsa-miR-219b-3p
- hsa-miR-222-3p
- hsa-miR-27a-3p
- hsa-miR-302f
- hsa-miR-30a-5p
- hsa-miR-3140-3p
- hsa-miR-34a-5p
- hsa-miR-363-3p
- hsa-miR-3664-3p
- hsa-miR-3667-5p
- hsa-miR-375-3p
- hsa-miR-379-5p
- hsa-miR-3913-3p
- hsa-miR-3929
- hsa-miR-4433a-3p
- hsa-miR-4478
- hsa-miR-4649-3p
- hsa-miR-4694-3p
- hsa-miR-4695-5p
- hsa-miR-4722-5p
- hsa-miR-4766-5p
- hsa-miR-4768-3p
- hsa-miR-485-5p
- hsa-miR-489-3p
- hsa-miR-499a-5p
- hsa-miR-510-5p
- hsa-miR-512-5p
- hsa-miR-514a-3p
- hsa-miR-514b-3p
- hsa-miR-5195-3p
- hsa-miR-543
- hsa-miR-548ao-3p
- hsa-miR-5690
- hsa-miR-591
- hsa-miR-598-3p
- hsa-miR-6079
- hsa-miR-6124
- hsa-miR-6502-3p
- hsa-miR-651-3p
- hsa-miR-6513-3p
- hsa-miR-665
- hsa-miR-671-5p
- hsa-miR-6751-3p
- hsa-miR-6807-5p
- hsa-miR-6808-5p
- hsa-miR-6828-5p
- hsa-miR-6884-5p
- hsa-miR-6893-5p
- hsa-miR-7-5p
- hsa-miR-7158-3p
- hsa-miR-7160-5p
- hsa-miR-744-5p
- hsa-miR-940

microRNA set: regulation of substrate adhesion-dependent cell spreading (GO:1900024)
